GO term: interleukin-22 receptor binding
Species: Sus scrofa
Database: Gene Ontology annotations
Description: Binding to an interleukin-22 receptor.
Identifier: GO:0045518
Parent terms: is a cytokine receptor binding
Aspect: molecular function
Evidence codes: IEA electronic annotation

Genes annotated directly (1):
- IL20 (interleukin 20): enables, IEA
